Organism: Homo sapiens
Source: Human Phenotype Ontology gene annotations (part 1 of 4)

Genes with this phenotype in their diseases (985):
- AARS1: Non-specific early-onset epileptic encephalopathy (ORPHA:442835, frequent)
- AASS: hyperlysinemia (OMIM:238700, 1/2); Hyperlysinemia (ORPHA:2203, frequent)
- ABCB7: X-linked sideroblastic anemia and spinocerebellar ataxia (ORPHA:2802, frequent)
- ACAD8: Isobutyryl-CoA dehydrogenase deficiency (ORPHA:79159, occasional)
- ACADM: Medium chain acyl-CoA dehydrogenase deficiency (ORPHA:42, occasional)
- ACADS: short chain acyl-CoA dehydrogenase deficiency (OMIM:201470, 5/9); Short chain acyl-CoA dehydrogenase deficiency (ORPHA:26792, occasional)
- ACADSB: 2-methylbutyryl-CoA dehydrogenase deficiency (ORPHA:79157, very rare)
- ACBD5: retinal dystrophy with leukodystrophy (OMIM:618863, 1/1)
- ACBD6: neurodevelopmental disorder with progressive movement abnormalities (OMIM:620785, 36/36)
- ACSF3: Combined malonic and methylmalonic acidemia (ORPHA:289504, occasional)
- ACSL4: intellectual developmental disorder, X-linked 63 (OMIM:300387, 6/8)
- ACTL6B (actin like 6B): Non-specific early-onset epileptic encephalopathy (ORPHA:442835, frequent)
- ADAR: Familial infantile bilateral striatal necrosis (ORPHA:225154, frequent)
- ADAT3: Intellectual disability-strabismus syndrome (ORPHA:363528, frequent)
- ADCY5: Dyskinesia with Orofacial Involvement, Autosomal Recessive (OMIM:619647, 5/8); neurodevelopmental disorder with hyperkinetic movements and dyskinesia (OMIM:619651, 5/5)
- ADD3: cerebral palsy, spastic quadriplegic, 3 (OMIM:617008, 2/4)
- ADGRG1: Bilateral perisylvian polymicrogyria (ORPHA:98889, frequent)
- ADGRL1: developmental delay, behavioral abnormalities, and neuropsychiatric disorders (OMIM:620065, 5/10)
- ADK: adenosine kinase deficiency (OMIM:614300, 2/2)
- ADNP: Helsmoortel-Van der Aa syndrome (ORPHA:404448, very frequent)
- ADSL: adenylosuccinate lyase deficiency (OMIM:103050)
- AFF2: FRAXE intellectual disability (OMIM:309548, 4/4); FRAXE intellectual disability (ORPHA:100973, frequent)
- AGA: Aspartylglucosaminuria (ORPHA:93, very frequent); aspartylglucosaminuria (OMIM:208400)
- AGO1: neurodevelopmental disorder with language delay and behavioral abnormalities, with or without seizures (OMIM:620292, 32/32)
- AGO2: Lessel-Kreienkamp syndrome (OMIM:619149, 21/21)
- AHDC1: AHDC1-related intellectual disability-obstructive sleep apnea-mild dysmorphism syndrome (ORPHA:412069, very frequent); AHDC1-related intellectual disability - obstructive sleep apnea - mild dysmorphism syndrome (OMIM:615829, 40/40)
- AIFM1: Severe X-linked mitochondrial encephalomyopathy (ORPHA:238329, very frequent)
- ALDH18A1 (aldehyde dehydrogenase 18 family member A1): Autosomal recessive spastic paraplegia type 9B (ORPHA:447760, occasional)
- ALDH4A1: Hyperprolinemia type 2 (ORPHA:79101, frequent)
- ALDH5A1: succinic semialdehyde dehydrogenase deficiency (OMIM:271980, 50/62)
- ALDH7A1: pyridoxine-dependent epilepsy caused by ALDH7A1 mutant (OMIM:266100, 5/6)
- ALDOA: Glycogen storage disease due to aldolase A deficiency (ORPHA:57, occasional)
- ALG12: ALG12-CDG (ORPHA:79324, frequent)
- ALG13: ALG13-CDG (ORPHA:324422, occasional)
- ALG2: congenital disorder of glycosylation, type Ii (OMIM:607906, 2/3)
- AMER1: osteopathia striata with cranial sclerosis (OMIM:300373, 10%)
- AMMECR1: midface hypoplasia, hearing impairment, elliptocytosis, and nephrocalcinosis (OMIM:300990, 1/1)
- AMN (amnion associated transmembrane protein): Imerslund-Gräsbeck syndrome (ORPHA:35858, occasional)
- ANK3: intellectual developmental disorder, autosomal recessive 37 (OMIM:615493, 3/3); ANK3-related intellectual disability-sleep disturbance syndrome (ORPHA:356996, frequent)
- ANKRD11: 16q24.3 microdeletion syndrome (ORPHA:261250, occasional)
- ANKRD17: Chopra-Amiel-Gordon syndrome (OMIM:619504, 29/32)
- AP1G1: Usmani-Riazuddin syndrome, autosomal dominant (OMIM:619467, 8/8); Usmani-Riazuddin syndrome, autosomal recessive (OMIM:619548, 3/3)
- AP1S2 (adaptor related protein complex 1 subunit sigma 2): syndromic X-linked intellectual disability 5 (OMIM:304340, 1/5)
- AP2M1 (adaptor related protein complex 2 subunit mu 1): Epilepsy with myoclonic-atonic seizures (ORPHA:1942, very rare)
- AP3B2: Non-specific early-onset epileptic encephalopathy (ORPHA:442835, frequent)
- AP4B1: hereditary spastic paraplegia 47 (OMIM:614066)
- APC2: cortical dysplasia, complex, with other brain malformations 10 (OMIM:618677, 11/11); intellectual developmental disorder, autosomal recessive 74 (OMIM:617169, 2/2)
- ARF1: periventricular nodular heterotopia 8 (OMIM:618185, 1/2)
- ARHGAP29: Cleft lip/palate (ORPHA:199306, frequent)
- ARHGEF2: neurodevelopmental disorder with midbrain and hindbrain malformations (OMIM:617523, 2/2)
- ARHGEF38: Cleft lip/palate (ORPHA:199306, frequent)
- ARID1A (AT-rich interaction domain 1A): intellectual disability, autosomal dominant 14 (OMIM:614607, 1/1)
- ARID1B: Coffin-Siris syndrome 1 (OMIM:135900, 9/9)
- ARID2: Coffin-Siris syndrome 6 (OMIM:617808, 6/6)
- ARL6 (ARF like GTPase 6): Bardet-Biedl syndrome 1 (OMIM:209900); Bardet-Biedl syndrome (ORPHA:110, occasional)
- ARMC9: Joubert syndrome 30 (OMIM:617622)
- ARPC4: developmental delay, language impairment, and ocular abnormalities (OMIM:620141, 7/7)
- ARX: Partington syndrome (OMIM:309510); Partington syndrome (ORPHA:94083, occasional)
- ASCC3 (activating signal cointegrator 1 complex subunit 3): intellectual developmental disorder, autosomal recessive 81 (OMIM:620700, 1/11)
- ASH1L: intellectual developmental disorder, autosomal dominant 52 (OMIM:617796, 2/2)
- ASL (argininosuccinate lyase): Argininosuccinic aciduria (ORPHA:23, occasional)
- ASPA: Mild Canavan disease (ORPHA:314918, occasional)
- ASPM: microcephaly 5, primary, autosomal recessive (OMIM:608716, 1/1)
- ASXL2 (ASXL transcriptional regulator 2): Shashi-Pena syndrome (OMIM:617190)
- ASXL3: Bainbridge-Ropers syndrome (OMIM:615485, 12/12)
- ATAD3A (ATPase family AAA domain containing 3A): Harel-Yoon syndrome (OMIM:617183, 3/8)
- ATG7: spinocerebellar ataxia, autosomal recessive 31 (OMIM:619422, 4/12)
- ATM: ataxia telangiectasia (OMIM:208900, 1/2)
- ATP1A2: Alternating hemiplegia of childhood (ORPHA:2131, frequent); Non-specific early-onset epileptic encephalopathy (ORPHA:442835, frequent)
- ATP1A3: Alternating hemiplegia of childhood (ORPHA:2131, frequent); Non-specific early-onset epileptic encephalopathy (ORPHA:442835, frequent)
- ATP5F1D (ATP synthase F1 subunit delta): mitochondrial complex V (ATP synthase) deficiency, nuclear type 5 (OMIM:618120, 1/2)
- ATP6AP2: X-linked intellectual disability, Hedera type (ORPHA:93952, frequent); intellectual developmental disorder, X-linked, syndromic, Hedera type (OMIM:300423)
- ATP6V0A1 (ATPase H+ transporting V0 subunit a1): developmental and epileptic encephalopathy 104 (OMIM:619970, 2/2)
- ATP6V0A2 (ATPase H+ transporting V0 subunit a2): wrinkly skin syndrome (OMIM:278250); Wrinkly skin syndrome (ORPHA:2834, very frequent); Autosomal recessive cutis laxa type 2, classic type (ORPHA:357074, very frequent)
- ATP6V0C: epilepsy, early-onset, 3, with or without developmental delay (OMIM:620465, 2/2)
- ATP6V1A: autosomal recessive cutis laxa type 2D (OMIM:617403, 1/1); Non-specific early-onset epileptic encephalopathy (ORPHA:442835, frequent); Autosomal recessive cutis laxa type 2, classic type (ORPHA:357074, very frequent)
- ATP6V1E1: Autosomal recessive cutis laxa type 2, classic type (ORPHA:357074, very frequent)
- ATP9A: neurodevelopmental disorder with poor growth and behavioral abnormalities (OMIM:620242, 6/6)
- ATXN3: Machado-Joseph disease type 1 (ORPHA:276238, frequent); Machado-Joseph disease type 3 (ORPHA:276244, frequent); Machado-Joseph disease type 2 (ORPHA:276241, frequent)
- ATXN7L3 (ataxin 7 like 3): Harel-Tora neurodevelopmental syndrome (OMIM:621377, 6/7)
- AUH (AU RNA binding methylglutaconyl-CoA hydratase): 3-methylglutaconic aciduria type 1 (OMIM:250950, 4/10); 3-methylglutaconic aciduria type 1 (ORPHA:67046, frequent)
- AUTS2: autism spectrum disorder due to AUTS2 deficiency (OMIM:615834, 2/3); Autism spectrum disorder due to AUTS2 deficiency (ORPHA:352490, very frequent)
- B3GALT6: B3GALT6-related spondylodysplastic Ehlers-Danlos syndrome (ORPHA:536467, occasional)
- BAIAP2: developmental and epileptic encephalopathy 120 (OMIM:621468, 3/3)
- BAP1: Kury-Isidor syndrome (OMIM:619762, 11/11)
- BBIP1 (BBSome interacting protein 1): Bardet-Biedl syndrome (ORPHA:110, occasional)
- BBS1: Bardet-Biedl syndrome 1 (OMIM:209900); Bardet-Biedl syndrome (ORPHA:110, occasional)
- BBS10 (Bardet-Biedl syndrome 10): Bardet-Biedl syndrome (ORPHA:110, occasional)
- BBS12: Bardet-Biedl syndrome (ORPHA:110, occasional)
- BBS2: Bardet-Biedl syndrome (ORPHA:110, occasional)
- BBS4: Bardet-Biedl syndrome (ORPHA:110, occasional)
- BBS5: Bardet-Biedl syndrome (ORPHA:110, occasional); Bardet-Biedl syndrome 5 (OMIM:615983, 1/2)
- BBS7: Bardet-Biedl syndrome (ORPHA:110, occasional)
- BBS9: Bardet-Biedl syndrome (ORPHA:110, occasional); Bardet-Biedl syndrome 9 (OMIM:615986, 2/2)
- BCL11A (BCL11 transcription factor A): 2p15p16.1 microdeletion syndrome (ORPHA:261349, very frequent)
- BCL11B (BCL11 transcription factor B): intellectual developmental disorder with speech delay, dysmorphic facies, and t-cell abnormalities (OMIM:618092, 12/12)
- BCORL1: Shukla-Vernon syndrome (OMIM:301029, 3/4)
- BIN1: Autosomal recessive centronuclear myopathy (ORPHA:169186, occasional)
- BMP4: Cleft lip/palate (ORPHA:199306, frequent)
- BMPR1B: brachydactyly type A1D (OMIM:616849, 1/2)
- BORCS8: neurodegeneration, infantile-onset, with optic atrophy and brain abnormalities (OMIM:620987, 2/2)
- BPTF: 17q24.2 microdeletion syndrome (ORPHA:529962, very frequent); neurodevelopmental disorder with dysmorphic facies and distal limb anomalies (OMIM:617755, 10/10)
- BRAT1: neurodevelopmental disorder with cerebellar atrophy and with or without seizures (OMIM:618056)
- BRCA1: Fanconi anemia, complementation group S (OMIM:617883)
- BRD4: Cornelia de Lange syndrome 6 (OMIM:620568, 2/2)
- BRF1: cerebellar-facial-dental syndrome (OMIM:616202, 6/6)
- BRWD1: Primary ciliary dyskinesia (ORPHA:244, occasional)
- BRWD3: intellectual developmental disorder, X-linked 93 (OMIM:300659, 1/10)
- BSCL2 (BSCL2 lipid droplet biogenesis associated, seipin): Progressive encephalopathy-severe neurodegeneration-lipodystrophy syndrome (ORPHA:363400, frequent); severe neurodegenerative syndrome with lipodystrophy (OMIM:615924)
- BTK: Bruton-type agammaglobulinemia (OMIM:300755)
- C19orf12: neurodegeneration with brain iron accumulation 4 (OMIM:614298)
- CACHD1: Davis-Wells syndrome (OMIM:621566, 1/3)
- CACNA1A: Alternating hemiplegia of childhood (ORPHA:2131, frequent); Non-specific early-onset epileptic encephalopathy (ORPHA:442835, frequent)
- CACNA1B: Non-specific early-onset epileptic encephalopathy (ORPHA:442835, frequent)
- CACNA1C: neurodevelopmental disorder with hypotonia, language delay, and skeletal defects with or without seizures (OMIM:620029, 1/1)
- CACNA1G: spinocerebellar ataxia 42, early-onset, severe, with neurodevelopmental deficits (OMIM:618087, 4/4)
- CACNA2D1: Non-specific early-onset epileptic encephalopathy (ORPHA:442835, frequent)
- CAMK2A: intellectual developmental disorder, autosomal dominant 53 (OMIM:617798, 13/14)
- CAMK2B: intellectual developmental disorder, autosomal dominant 54 (OMIM:617799, 1/10)
- CAMK2G: intellectual developmental disorder 59 (OMIM:618522, 1/1)
- CAMTA1: Non-progressive cerebellar ataxia with intellectual disability (ORPHA:314647, frequent); cerebellar dysfunction with variable cognitive and behavioral abnormalities (OMIM:614756, 10/12)
- CAPRIN1: neurodevelopmental disorder with language impairment, autism, and attention deficit-hyperactivity disorder (OMIM:620782, 12/12)
- CARS1: microcephaly, developmental delay, and brittle hair syndrome (OMIM:618891, 4/4)
- CASP2: intellectual developmental disorder, autosomal recessive 80, with variant lissencephaly (OMIM:620653, 2/2)
- CASZ1 (castor zinc finger 1): 1p36 deletion syndrome (ORPHA:1606, very frequent)
- CBL (Cbl proto-oncogene): CBL-related disorder (OMIM:613563, 1/3)
- CC2D1A: intellectual developmental disorder, autosomal recessive 3 (OMIM:608443, 10/10)
- CCDC174 (coiled-coil domain containing 174): severe hypotonia-psychomotor developmental delay-strabismus-cardiac septal defect syndrome (OMIM:616816)
- CCDC28B: Bardet-Biedl syndrome 1 (OMIM:209900)
- CCDC39: Primary ciliary dyskinesia (ORPHA:244, occasional)
- CCDC40 (coiled-coil domain 40 molecular ruler complex subunit): Primary ciliary dyskinesia (ORPHA:244, occasional)
- CCNK (cyclin K): intellectual developmental disorder with hypertelorism and distinctive facies (OMIM:618147, 4/4)
- CCNO: Primary ciliary dyskinesia (ORPHA:244, occasional)
- CD274: infantile onset multisystem autoimmune disease 5 (OMIM:621235, 1/2)
- CDH1: Cleft lip/palate (ORPHA:199306, frequent)
- CDH23: Usher syndrome type 1 (ORPHA:231169, frequent)
- CDK10: Al Kaissi syndrome (OMIM:617694, 9/9)
- CDK13: congenital heart defects, dysmorphic facial features, and intellectual developmental disorder (OMIM:617360, 4/5)
- CDK19: Non-specific early-onset epileptic encephalopathy (ORPHA:442835, frequent)
- CDK4: primary autosomal recessive microcephaly 31 (OMIM:621507, 1/2)
- CDKL5: CDKL5-deficiency disorder (ORPHA:505652, frequent)
- CDKN1C: Silver-Russell syndrome due to a point mutation (ORPHA:397590, frequent)
- CELF2: Non-specific early-onset epileptic encephalopathy (ORPHA:442835, frequent); developmental and epileptic encephalopathy 97 (OMIM:619561, 5/5)
- CEP19: Bardet-Biedl syndrome (ORPHA:110, occasional)
- CEP290: Bardet-Biedl syndrome (ORPHA:110, occasional)
- CEP295: Seckel syndrome 11 (OMIM:620767, 2/2)
- CEP63: Seckel syndrome 6 (OMIM:614728, 3/3)
- CERS1: progressive myoclonic epilepsy type 8 (OMIM:616230, 1/1)
- CFAP221: Primary ciliary dyskinesia (ORPHA:244, occasional)
- CFAP298: Primary ciliary dyskinesia (ORPHA:244, occasional)
- CFAP300: Primary ciliary dyskinesia (ORPHA:244, occasional)
- CFAP418: Bardet-Biedl syndrome (ORPHA:110, occasional); bardet-biedl syndrome 21 (OMIM:617406)
- CFAP74: Primary ciliary dyskinesia (ORPHA:244, occasional)
- CHAMP1 (chromosome alignment maintaining phosphoprotein 1): neurodevelopmental disorder with hypotonia, impaired language, and dysmorphic features (OMIM:616579, 5/5)
- CHASERR: neurodevelopmental disorder with dysmorphic facies, absent speech and ambulation, and brain abnormalities (OMIM:621012, 3/3)
- CHD2: Epilepsy with myoclonic-atonic seizures (ORPHA:1942, very rare)
- CHD3: Snijders Blok-Campeau syndrome (OMIM:618205, 34/34)
- CHD5: parenti-mignot neurodevelopmental syndrome (OMIM:619873, 13/16)
- CHD8 (chromodomain helicase DNA binding protein 8): intellectual developmental disorder with autism and macrocephaly (OMIM:615032, 15/17); 14q11.2 microduplication syndrome (ORPHA:261229, very frequent)
- CHKB: megaconial type congenital muscular dystrophy (OMIM:602541, 15/15)
- CIC: intellectual developmental disorder, autosomal dominant 45 (OMIM:617600, 2/6)
- CIT: microcephaly 17, primary, autosomal recessive (OMIM:617090, 7/7)
- CLCN3: neurodevelopmental disorder with hypotonia and brain abnormalities (OMIM:619512, 8/8)
- CLDN11: leukodystrophy, hypomyelinating, 22 (OMIM:619328, 3/3)
- CLN8: neuronal ceroid lipofuscinosis 8 (OMIM:600143); Northern epilepsy (ORPHA:1947, frequent)
- CLP1 (cleavage factor polyribonucleotide kinase subunit 1): Pontocerebellar hypoplasia type 10 (ORPHA:411493, very frequent)
- CLPB: 3-methylglutaconic aciduria type 7a (OMIM:619835, 6/6)
- CLTC: Non-specific early-onset epileptic encephalopathy (ORPHA:442835, frequent)
- CLXN: Primary ciliary dyskinesia (ORPHA:244, occasional)
- CNKSR2: intellectual developmental disorder, X-linked, syndromic, Houge type (OMIM:301008, 8/8); Non-specific early-onset epileptic encephalopathy (ORPHA:442835, frequent)
- CNNM2: hypomagnesemia, seizures, and impaired intellectual development 1 (OMIM:616418, 6/6)
- CNOT2: intellectual developmental disorder with nasal speech, dysmorphic facies, and variable skeletal anomalies (OMIM:618608, 4/4)
- CNTNAP2: cortical dysplasia-focal epilepsy syndrome (OMIM:610042, 51/55); CNTNAP2-related developmental and epileptic encephalopathy (ORPHA:163681, very frequent)
- COA8: Non-progressive predominantly posterior cavitating leukoencephalopathy with peripheral neuropathy (ORPHA:436271, frequent); mitochondrial complex IV deficiency, nuclear type 17 (OMIM:619061, 1/6)
- COBLL1: Cleft lip/palate (ORPHA:199306, frequent)
- COG1: COG1-congenital disorder of glycosylation (OMIM:611209)
- COG3: congenital disorder of glycosylation, type IIbb (OMIM:620546, 2/2)
- COG4 (component of oligomeric golgi complex 4): microcephalic osteodysplastic dysplasia, Saul-Wilson type (OMIM:618150, 8/11)
- COG5: COG5-congenital disorder of glycosylation (OMIM:613612, 7/7); COG5-CDG (ORPHA:263487, very frequent)
- COG6: Hypohidrosis-enamel hypoplasia-palmoplantar keratoderma-intellectual disability syndrome (ORPHA:363523, frequent); Shaheen Syndrome (OMIM:615328)
- COL3A1: polymicrogyria with or without vascular-type Ehlers-Danlos syndrome (OMIM:618343, very rare)
- COL4A2: autosomal recessive brain small vessel disease 2B (OMIM:621414, 1/1)
- COPB1: Baralle-Macken syndrome (OMIM:619255, 5/6)
- COX20: mitochondrial complex IV deficiency, nuclear type 11 (OMIM:619054, 1/1)
- COXFA4: mitochondrial complex IV deficiency, nuclear type 21 (OMIM:619065, 4/4)
- CPLX1: Myoclonic epilepsy of infancy (ORPHA:86909, occasional)
- CRADD: intellectual developmental disorder, autosomal recessive 34, with variant lissencephaly (OMIM:614499)
- CRAT (carnitine O-acetyltransferase): neurodegeneration with brain iron accumulation 8 (OMIM:617917, 1/1)
- CREBBP: Rubinstein-Taybi syndrome due to 16p13.3 microdeletion (ORPHA:353281, very frequent); Rubinstein-Taybi syndrome due to CREBBP mutations (OMIM:180849, 6/6); Rubinstein-Taybi syndrome due to CREBBP mutations (ORPHA:353277, very frequent)
- CRELD1: Jeffries-Lakhani neurodevelopmental syndrome (OMIM:620771, 17/18)
- CSNK2A1: Okur-Chung neurodevelopmental syndrome (OMIM:617062, 2/5)
- CSTF2: X-Linked Intellectual Developmental Disorder 113 (OMIM:301116, 1/1)
- CTBP1: hypotonia, ataxia, developmental delay, and tooth enamel defect syndrome (OMIM:617915, 3/4)
- CTCF: CTCF-related neurodevelopmental disorder (ORPHA:363611, frequent); CTCF-related neurodevelopmental disorder (OMIM:615502, 31/41)
- CUBN: Imerslund-Gräsbeck syndrome (ORPHA:35858, occasional)
- CUL3: neurodevelopmental disorder with or without autism or seizures (OMIM:619239, 5/5)
- CUL4B: intellectual developmental disorder, X-linked, syndromic, Cabezas type (OMIM:300354, 18/18)
- CUX1: global developmental delay with or without impaired intellectual development (OMIM:618330, 9/9)
- CWC27: Brachydactyly-short stature-retinitis pigmentosa syndrome (ORPHA:166035, frequent); metaphyseal chondrodysplasia-retinitis pigmentosa syndrome (OMIM:250410, 3/10)
- CWF19L1: autosomal recessive spinocerebellar ataxia 17 (OMIM:616127, 1/1); Autosomal recessive cerebellar ataxia due to CWF19L1 deficiency (ORPHA:453521, frequent)
- CYFIP2: Non-specific early-onset epileptic encephalopathy (ORPHA:442835, frequent)
- D2HGDH: D-2-hydroxyglutaric aciduria (ORPHA:79315, occasional)
- DAG1 (dystroglycan 1): autosomal recessive limb-girdle muscular dystrophy type 2P (OMIM:613818, 1/1)
- DAGLA: benign paroxysmal tonic upgaze of childhood with ataxia (OMIM:168885, 7/9)
- DALRD3: Non-specific early-onset epileptic encephalopathy (ORPHA:442835, frequent)
- DAND5 (DAN domain BMP antagonist family member 5): visceral heterotaxy 13 (OMIM:621079, 1/1)
- DAW1: Primary ciliary dyskinesia (ORPHA:244, occasional)
- DCC: gaze palsy, familial horizontal, with progressive scoliosis, 2 (OMIM:617542, 3/4)
- DCLRE1B: dyskeratosis congenita, autosomal recessive 8 (OMIM:620133, 1/3)
- DCPS: Al-Raqad syndrome (OMIM:616459, 3/3)
- DDX6: intellectual developmental disorder with impaired language and dysmorphic facies (OMIM:618653, 4/4)
- DEGS1: leukodystrophy, hypomyelinating, 18 (OMIM:618404, 19/19)
- DEPDC5: Non-specific early-onset epileptic encephalopathy (ORPHA:442835, frequent)
- DHDDS: developmental delay and seizures with or without movement abnormalities (OMIM:617836); Non-specific early-onset epileptic encephalopathy (ORPHA:442835, frequent)
- DHPS: neurodevelopmental disorder with seizures and speech and walking impairment (OMIM:618480, 5/5)
- DHRS3: craniosynostosis-scoliosis syndrome (OMIM:621499, 2/2)
- DHTKD1: 2-aminoadipic 2-oxoadipic aciduria (ORPHA:79154, occasional); 2-aminoadipic 2-oxoadipic aciduria (OMIM:204750, 1/2)
- DHX30 (DExH-box helicase 30): neurodevelopmental disorder with severe motor impairment and absent language (OMIM:617804, 12/12)
- DLG1: Cleft lip/palate (ORPHA:199306, frequent)
- DLG3: intellectual developmental disorder, X-linked 90 (OMIM:300850, 7/7)
- DLK1 (delta like non-canonical Notch ligand 1): Temple syndrome due to maternal uniparental disomy of chromosome 14 (ORPHA:96184, frequent); Temple syndrome due to paternal 14q32.2 hypomethylation (ORPHA:254531, very frequent); Temple syndrome due to paternal 14q32.2 microdeletion (ORPHA:254525, very frequent)
- DLX4: Cleft lip/palate (ORPHA:199306, frequent)
- DMD: Duchenne muscular dystrophy (ORPHA:98896, very frequent)
- DMPK: Congenital-onset Steinert myotonic dystrophy (ORPHA:589821, occasional)
- DNAAF1: Primary ciliary dyskinesia (ORPHA:244, occasional)
- DNAAF11: Primary ciliary dyskinesia (ORPHA:244, occasional)
- DNAAF19 (dynein axonemal assembly factor 19): Primary ciliary dyskinesia (ORPHA:244, occasional)
- DNAAF2: Primary ciliary dyskinesia (ORPHA:244, occasional)
- DNAAF3: Primary ciliary dyskinesia (ORPHA:244, occasional)
- DNAAF4: Primary ciliary dyskinesia (ORPHA:244, occasional)
- DNAAF5: Primary ciliary dyskinesia (ORPHA:244, occasional)
- DNAAF6: Primary ciliary dyskinesia (ORPHA:244, occasional)
- DNAH1: Primary ciliary dyskinesia (ORPHA:244, occasional)
- DNAH11: Primary ciliary dyskinesia (ORPHA:244, occasional)
- DNAH5: Primary ciliary dyskinesia (ORPHA:244, occasional)
- DNAH7: Primary ciliary dyskinesia (ORPHA:244, occasional)
- DNAH9: Primary ciliary dyskinesia (ORPHA:244, occasional)
- DNAI1: Primary ciliary dyskinesia (ORPHA:244, occasional)
- DNAI2 (dynein axonemal intermediate chain 2): Primary ciliary dyskinesia (ORPHA:244, occasional)
- DNAJB13 (DnaJ heat shock protein family (Hsp40) member B13): Primary ciliary dyskinesia (ORPHA:244, occasional)
- DNAJC12: hyperphenylalaninemia due to DNAJC12 deficiency (OMIM:617384, 2/6)
- DNAL1: Primary ciliary dyskinesia (ORPHA:244, occasional)
- DNM1: Non-specific early-onset epileptic encephalopathy (ORPHA:442835, frequent)
- DNM1L: encephalopathy, lethal, due to defective mitochondrial peroxisomal fission 1 (OMIM:614388, 3/3)
- DNMT3A: Heyn-Sproul-Jackson syndrome (OMIM:618724)
- DOCK6 (dedicator of cytokinesis 6): Adams-Oliver syndrome 2 (OMIM:614219, 1/2)
- DONSON (DNA replication fork stabilization factor DONSON): Meier-Gorlin syndrome 10 (OMIM:621528, 1/2)
- DOT1L: Nil-Deshwar neurodevelopmental syndrome (OMIM:621265, 5/5)
- DPAGT1 (dolichyl-phosphate N-acetylglucosaminephosphotransferase 1): DPAGT1-CDG (ORPHA:86309, occasional)
- DPF2: Coffin-Siris syndrome 7 (OMIM:618027, 8/8)
- DPP9: hatipoglu immunodeficiency syndrome (OMIM:620331, 3/4)
- DPYD: dihydropyrimidine dehydrogenase deficiency (OMIM:274270, 3/22); 1p21.3 microdeletion syndrome (ORPHA:293948, frequent)
- DPYS: dihydropyrimidinuria (OMIM:222748, 2/2)
- DRC1: Primary ciliary dyskinesia (ORPHA:244, occasional)
- DRC2: Primary ciliary dyskinesia (ORPHA:244, occasional)
- DRC4: Primary ciliary dyskinesia (ORPHA:244, occasional)
- DST: lethal congenital contracture syndrome 12 (OMIM:621511, 1/1); congenital myopathy 29 (OMIM:621510, 7/9)
- DYM: Dyggve-Melchior-Clausen disease (ORPHA:239, occasional)
- DYNC1H1 (dynein cytoplasmic 1 heavy chain 1): Charcot-Marie-Tooth disease axonal type 2O (OMIM:614228, 2/12)
- DYNC1I2: neurodevelopmental disorder with microcephaly and structural brain anomalies (OMIM:618492, 5/5)

Phenotype: Delayed speech and language development
A degree of language development that is significantly below the norm for a child of a specified age.
Identifier: HP:0000750
Synonyms: Deficiency of speech development; Delayed language development; Delayed speech; Delayed speech acquisition; Delayed speech development; Impaired speech and language development
Parent terms: is a Abnormal speech pattern; is a Language impairment; is a Neurodevelopmental delay
Child terms with annotated genes: Absent speech (482); Expressive language delay (61); Receptive language delay (18)
